Organism: Xenopus tropicalis
Source: Gene Ontology annotations
Aspect: molecular function
Evidence codes: IBA biological aspect of ancestor

Genes annotated directly (1):
- aldob: enables, IBA

GO term: fructose-1-phosphate aldolase activity
Catalysis of the reaction: beta-D-fructose-1-phosphate = D-glyceraldehyde + dihydroxyacetone phosphate.
Identifier: GO:0061609
Parent terms: is a aldehyde-lyase activity
